Organism: Mus musculus
Source: miEAA, GO Annotations indirect mature

microRNAs (17):
mmu-miR-155-5p, mmu-miR-1a-3p, mmu-miR-297b-3p, mmu-miR-300-3p, mmu-miR-329-3p, mmu-miR-340-5p, mmu-miR-342-3p, mmu-miR-362-3p, mmu-miR-425-5p, mmu-miR-466a-3p, mmu-miR-466d-3p, mmu-miR-466e-3p, mmu-miR-466f-3p, mmu-miR-466i-3p, mmu-miR-466m-3p, mmu-miR-466o-3p, mmu-miR-467g

microRNA set: ERK5 cascade (GO:0070375)
